# GO0001938 positive regulation of endothelial cell proliferation

Organism: Rattus norvegicus
Source: miEAA, miRWalk GO mature

microRNAs (5):
- rno-miR-29c-3p
- rno-miR-494-3p
- rno-miR-290
- rno-miR-29b-3p
- rno-miR-29a-3p
